Relations of Homo sapiens NPEPPS in curated interaction databases, through Pathway Commons

NPEPPS interacts with ACAA2 (BioGRID) [PMID 31536960]; AGR2 (BioGRID) [PMID 30575818]; AIMP2 (BioGRID) [PMID 35546148]; AMBRA1 (BioGRID) [PMID 30166453]; ARF6 (IntAct) [PMID 17353931]; ARHGAP24 (BioGRID) [PMID 36168627]; ARMC5 (BioGRID) [PMID 35687106]; BAP1 (BioGRID) [PMID 35446349]; BCL2L14 (IntAct/BioGRID) [PMID 30833792]; BIRC3 (BioGRID) [PMID 30948266]; BRCA1 (BioGRID) [PMID 26831064]; C9orf78 (BioGRID) [PMID 35241646]; CAMKMT (BioGRID) [PMID 23349634]; CAV1 (IntAct/BioGRID) [PMID 31980649]; CCDC8 (BioGRID) [PMID 24711643]; CCND2 (BioGRID) [PMID 27371349]; CCNF (BioGRID) [PMID 36114006]; CDC34 (BioGRID) [PMID 29564676]; CDK2 (BioGRID) [PMID 21319273]; CDK20 (BioGRID) [PMID 28534518]; CEBPB (BioGRID) [PMID 35831314]; CFTR (IntAct/BioGRID) [PMID 17110338, 26618866, 29924966, 36012204]; CHMP4C (BioGRID) [PMID 31586073]; CKB (BioGRID) [PMID 22863883]; CLEC16A (BioGRID) [PMID 36538041].
NPEPPS interacts with CLN3 (IntAct/BioGRID) [PMID 20562859]; CNDP2 (BioGRID) [PMID 22863883]; CSE1L (BioGRID) [PMID 22863883]; CSNK1A1 (BioGRID) [PMID 27684187]; CST1 (BioGRID) [PMID 36369321]; CTBP2 (BioGRID) [PMID 30585266]; CUL3 (IntAct/BioGRID) [PMID 21145461, 35563538]; CUL7 (BioGRID) [PMID 24711643]; DDRGK1 (BioGRID) [PMID 32807901]; DMWD (IntAct/BioGRID) [PMID 19615732]; DUSP23 (BioGRID) [PMID 28675297]; DYNLT1 (BioGRID) [PMID 26344197]; ECT2 (BioGRID) [PMID 22990118]; EEFSEC (BioGRID) [PMID 35831314]; EGLN3 (BioGRID) [PMID 26972000]; EIF6 (IntAct/BioGRID) [PMID 17353931, 26344197]; EMC1 (BioGRID) [PMID 27342126]; EPHX2 (BioGRID) [PMID 31536960]; ESR2 (BioGRID) [PMID 29509190]; FAF2 (IntAct/BioGRID) [PMID 22119785, 26389662]; FAM204A (BioGRID) [PMID 26472760]; FBXO25 (BioGRID) [PMID 20473970]; FBXO6 (BioGRID) [PMID 22268729]; FDPS (BioGRID) [PMID 31536960]; FLT1 (IntAct/BioGRID) [PMID 35384245].
NPEPPS interacts with FLT3 (IntAct/BioGRID) [PMID 35384245]; FTO (BioGRID) [PMID 22863883]; GBP1 (BioGRID) [PMID 22863883]; GH1 (IntAct) [PMID 17353931]; GSK3B (BioGRID) [PMID 30711629]; HDAC5 (BioGRID) [PMID 21081666]; HDLBP (BioGRID) [PMID 36244648]; HIBADH (BioGRID) [PMID 31536960]; HLA-B (IntAct) [PMID 17353931]; HNRNPL (BioGRID) [PMID 28611215]; HSCB (IntAct/BioGRID) [PMID 28380382]; HSPA1A (BioGRID) [PMID 32687490]; HSPA1B (BioGRID) [PMID 32687490]; HSPA7 (BioGRID) [PMID 32687490]; HSPA8 (BioGRID) [PMID 27684187, 32687490]; IPO9 (BioGRID) [PMID 35831314]; JUN (IntAct) [PMID 25609649]; KIF5A (BioGRID) [PMID 33961781]; KIF5B (BioGRID) [PMID 33961781]; KLC1 (BioGRID) [PMID 33961781]; LDHA (BioGRID) [PMID 31536960]; LDHB (BioGRID) [PMID 22863883]; LOXL2 (BioGRID) [PMID 31409639]; LRRC8A (BioGRID) [PMID 33961781]; LRRC8B (BioGRID) [PMID 33961781].
NPEPPS interacts with LRRC8C (BioGRID) [PMID 33961781]; LRRC8D (BioGRID) [PMID 33961781]; LRRC8E (IntAct/BioGRID) [PMID 28514442, 33961781]; LRRK2 (IntAct) [PMID 31046837]; MAPT (IntAct/BioGRID) [PMID 17154549, 35063084]; MCC (IntAct) [PMID 17353931]; MED20 (IntAct/BioGRID) [PMID 25281560]; METAP2 (BioGRID) [PMID 22863883]; MTMR1 (BioGRID) [PMID 25659891]; MYC (BioGRID) [PMID 29467282]; MYLK (IntAct/BioGRID) [PMID 32707033]; NANS (BioGRID) [PMID 22863883]; NFKB1 (IntAct) [PMID 25609649]; NHERF1 (BioGRID) [PMID 22863883]; NHLRC2 (BioGRID) [PMID 31594818]; NIPSNAP2 (IntAct/BioGRID) [PMID 20562859]; NTRK1 (BioGRID) [PMID 25921289]; OSGEP (BioGRID) [PMID 35831314]; OTUD4 (IntAct/BioGRID) [PMID 19615732]; P2RY6 (IntAct/BioGRID) [PMID 30833792]; PAK2 (BioGRID) [PMID 22863883]; PAQR9 (BioGRID) [PMID 31904842]; PDIA3 (BioGRID) [PMID 22863883]; PFAS (BioGRID) [PMID 22863883]; PHB1 (BioGRID) [PMID 27025967].
NPEPPS interacts with PHKG2 (IntAct/BioGRID) [PMID 23455922]; PIK3R1 (BioGRID) [PMID 26839216]; PINK1 (BioGRID) [PMID 31300519]; PLD6 (BioGRID) [PMID 35007762]; PLEKHA4 (BioGRID) [PMID 31091453]; PRCP (BioGRID) [PMID 35831314]; PRKAB1 (IntAct) [PMID 17353931]; PRKAB2 (IntAct) [PMID 24625528]; PRKN (BioGRID) [PMID 35256949, 35509820]; PTP4A1 (BioGRID) [PMID 28675297]; RAF1 (BioGRID) [PMID 36244648]; RHOF (BioGRID) [PMID 31871319]; RHOV (BioGRID) [PMID 31871319]; RIN3 (IntAct/BioGRID) [PMID 32552912]; RPA2 (BioGRID) [PMID 35831314]; RPLP2 (BioGRID) [PMID 22863883]; RPS27A (BioGRID) [PMID 33961781]; RPS6KA1 (BioGRID) [PMID 22863883]; RPS6KA3 (BioGRID) [PMID 22863883]; RUFY1 (BioGRID) [PMID 36282215]; RYK (BioGRID) [PMID 21875946]; SAR1B (BioGRID) [PMID 35271311]; SCLY (BioGRID) [PMID 22863883]; SIRT7 (BioGRID) [PMID 22586326]; SLC16A11 (IntAct) [PMID 28666119].
NPEPPS interacts with SNAI1 (BioGRID) [PMID 29331416]; SNX27 (BioGRID) [PMID 34315543]; SNX4 (BioGRID) [PMID 35271311]; SOX2 (BioGRID) [PMID 34732716]; SPARC (BioGRID) [PMID 31536960]; SPRTN (BioGRID) [PMID 33567341]; SSH3 (BioGRID) [PMID 35831314]; STAU1 (BioGRID) [PMID 23125841]; STRAP (BioGRID) [PMID 22939629]; STXBP1 (BioGRID) [PMID 26344197]; TBC1D23 (BioGRID) [PMID 35831314]; TCAF1 (BioGRID) [PMID 35831314]; TCEAL8 (BioGRID) [PMID 33961781]; TFCP2 (BioGRID) [PMID 31501420]; TGM2 (BioGRID) [PMID 22863883]; TIMP2 (IntAct) [PMID 17353931]; TKFC (BioGRID) [PMID 22863883]; TP53 (BioGRID) [PMID 32807901]; TRAF6 (IntAct) [PMID 17353931]; TRIM25 (BioGRID) [PMID 29117863]; TRIM33 (BioGRID) [PMID 36261009]; TRIM67 (BioGRID) [PMID 36215168]; UBA2 (BioGRID) [PMID 35831314]; UBA52 (BioGRID) [PMID 33961781]; UBA6 (BioGRID) [PMID 22939629].
NPEPPS interacts with UBB (BioGRID) [PMID 33961781]; UBC (BioGRID) [PMID 33961781]; UBE2M (BioGRID) [PMID 28581483]; UBFD1 (BioGRID) [PMID 22863883]; USP11 (BioGRID) [PMID 33567341]; USP14 (BioGRID) [PMID 30425250]; VCP (BioGRID) [PMID 35562734]; WDR5 (BioGRID) [PMID 33022573]; WWOX (BioGRID) [PMID 30619736]; YAP1 (BioGRID) [PMID 27684187, 31501420]; ZNF622 (BioGRID) [PMID 22863883]; ZNF746 (BioGRID) [PMID 25315684]; ZRANB1 (BioGRID) [PMID 35944360].